PD071237
Homo sapiens, Probes & Drugs

Targets (13):
- BLM (BLM RecQ like helicase): biochemical pActivity 4.55
- CYP3A4 (cytochrome P450 family 3 subfamily A member 4): biochemical pActivity 5.4
- FFP: biochemical pActivity 4.35
- FTL (ferritin light chain): biochemical pActivity 4.55
- HSD17B10 (hydroxysteroid 17-beta dehydrogenase 10): biochemical pActivity 4.75
- KMT2A (lysine methyltransferase 2A): biochemical pActivity 5.03
- LEF: biochemical pActivity 7.0
- MAPK1 (mitogen-activated protein kinase 1): biochemical pActivity 4.4
- MAPT (microtubule associated protein tau): biochemical pActivity 4.6
- MEN1 (menin 1): biochemical pActivity 5.03
- RORC (RAR related orphan receptor C): biochemical pActivity 5.88
- TP53 (tumor protein p53): biochemical pActivity 4.9
- TSHR (thyroid stimulating hormone receptor): biochemical pActivity 5.6
